positive regulation of interleukin-1 beta secretion
Homo sapiens, miEAA, miRPathDB GO Biological process mature

microRNAs (2):
- hsa-miR-10a-5p
- hsa-miR-223-3p
